TRRUST Transcription Factors 2019
Organism: Homo sapiens
Source: Enrichr
Each entry lists curated targets of a transcription factor.

## MYBL2 human
Genes: COL1A1, CCNA1, SP1, CCND1, NUCLEOLIN, MYC, PSG1, MYBL2

## MZF1 human
Genes: MMP2, TERT, CDH2, PIK3R3, BLMH, CD34, PADI1

## NCOA3 human
Genes: EPO, MMP7, ERBB2, PLAC1, BCL2, BRCA1, MMP10

## NCOR1 human
Genes: AR, G0S2, IGFBP3, SNAI2, PPARG, IGF1, ESR1

## NFATC1 human
Genes: EGR3, SP1, IFNG, CD3G, CYP2E1, ICAM1, IL2

## NFATC2 human
Genes: EGR3, TERT, IFNG, ENPP2, CD3G, FOXP3, MDM2

## NFKB2 human
Genes: SND1, SELP, CDK6, CCND2, CCL21, HIF1A

## NKX2-1 human
Genes: SFTPB, RET, STK11, SP1, LMO3, SFTPA1

## NR0B2 human
Genes: G6PC1, CYP27A1, APOC3, E2F1, CYP7A1, CYP8B1, PCK2, PTGS2

## NR2F2 human
Genes: PPARA, HEY2, HEY1, E2F1, NTS, POU5F1, TFAP2A

## NR3C2 human
Genes: CABIN1, CD40, LCN2, CCR6, ATP1B1, CCR5, EGFR

## PAX2 human
Genes: WT1, NCAM1, ERBB2, ADAM10, TP53, L1CAM

## PAX3 human
Genes: DPYSL2, SHH, CXCR4, BCL2L1, MITF, MET

## PAX8 human
Genes: WT1, TG, NCAM1, E2F1, SLC3A1, SLC5A5, TP53, TSHR

## PBX2 human
Genes: EMX2, VCP, MEIS1, UGT2B17, FMO3, PF4

## PIAS1 human
Genes: FABP2, CYP17A1, MUC1, STAT1, SI, PRMT1

## PRDM1 human
Genes: LMO2, PCNA, MYC, GCSAM, MKI67, CIITA

## RBMX human
Genes: EGR1, FOSL1, JUND, KIT, TXNIP, FOS, JUNB, ROS1

## SALL4 human
Genes: ZEB1, ABCA3, HOXA9, SALL4, CDH1, PTEN, POU5F1

## SFPQ human
Genes: CXCL8, TH, DNAAF4, STAT6, ADARB2, NEAT1

## SOX17 human
Genes: NFAT5, CSNK1A1, SERBP1, HNF4A, MACC1, FN1

## SOX4 human
Genes: DHX9, NCAM1, KMT2A, AXIN2, DICER1, NKX3-1, AGO1, HDAC8

## SOX6 human
Genes: CCNA2, CDKN1A, CCND1, CTNNB1, CDK4, TP53

## SRY human
Genes: NFKBIB, TH, WDR5, ETV2, SOX9, PROM1

## STAT5B human
Genes: CCND1, BCL6, IFNG, BCL2L1, CEL, IGF1, ESR1, ESR2

## TFAP4 human
Genes: CLCN5, SALL2, CDKN1A, IFNG, PPP2R2B, MUC4, MDM2

## TRERF1 human
Genes: CD86, CD40, CD80, LILRB1, LILRB2, CCR7, LILRB4

## WWTR1 human
Genes: SMAD3, IGFBP1, LTBR, ASNS, BAX, BAK1

## ZBTB7A human
Genes: PKM, CDKN2A, MYC, FOS, SLC2A3, PFKP

## ZEB2 human
Genes: CXADR, ITGA5, CDH1, VIM, MEOX2, POU5F1

## ZFP36 human
Genes: LATS2, CXCL8, SERPINB2, IL6, ELAVL1, HIF1A, VEGFA, IL2

